Organism: Canis lupus familiaris
Source: Gene Ontology annotations
Aspect: molecular function
Evidence codes: IBA biological aspect of ancestor; IEA electronic annotation

Genes annotated directly (6):
- RC3H1 (ring finger and CCCH-type domains 1): enables, IEA
- RC3H2 (ring finger and CCCH-type domains 2): enables, IEA
- SRSF3 (serine and arginine rich splicing factor 3): enables, IEA
- ZFP36 (ZFP36 ring finger protein): enables, IBA; IEA
- ZFP36L1 (ZFP36 ring finger protein like 1): enables, IBA
- ZFP36L2 (ZFP36 ring finger protein like 2): enables, IBA

GO term: protein-RNA sequence-specific adaptor activity
A protein adaptor activity characterized by the capacity to selectively recognize and interact with RNA molecules in a sequence-specific manner. Entities possessing this activity typically exhibit discerning binding preferences for specific nucleotide sequences within RNA molecules, enabling the identification and engagement of distinct RNA motifs or structural elements. This function is integral to various biological processes, including RNA processing, transport, and regulatory mechanisms, contributing to the specificity and precision of cellular RNA-related activities.
Identifier: GO:0160134
Parent terms: is a protein-RNA adaptor activity
